myxoid liposarcoma
Homo sapiens, Rat Genome Database disease ontology annotations

A liposarcoma that is characterized by the presence of a hypocellular spindle cell proliferation set in a myxoid background and has material basis in chromosomal translocations.

Identifier: DOID:5363
Synonyms: myxoid/round cell liposarcoma; myxoid liposarcomas
Parent terms: is a liposarcoma
Evidence codes: EXP inferred from experiment; IAGP association of genotype and phenotype

Genes annotated directly (2):
- FUS (FUS DNA/RNA binding protein): EXP from CTD PMID:7503811
- DDIT3 (DNA damage inducible transcript 3): EXP from CTD PMID:1283316; IAGP PMID:1283316
